Relations of Homo sapiens C2CD4A in curated interaction databases, through Pathway Commons

C2CD4A interacts with CELSR2 (BioGRID) [PMID 33961781]; FAT3 (BioGRID) [PMID 33961781]; HBB (BioGRID) [PMID 33961781]; HERC1 (BioGRID) [PMID 33961781]; KIAA0232 (BioGRID) [PMID 33961781]; PRKCI (BioGRID) [PMID 33961781]; SENP3 (BioGRID) [PMID 33961781]; SPHK2 (BioGRID) [PMID 33961781]; TEX10 (BioGRID) [PMID 33961781]; TUBA4A (BioGRID) [PMID 33961781]; TUBB8 (BioGRID) [PMID 33961781]; ZNF496 (BioGRID) [PMID 33961781].